Organism: Homo sapiens
Source: Alliance of Genome Resources disease annotations
Evidence codes: IAGP association of genotype and phenotype

Associated genes (1):
- SLC26A2 (solute carrier family 26 member 2): implicated, IAGP PMID:24598000; IAGP

Disease: multiple epiphyseal dysplasia 4
A multiple epiphyseal dysplasia that has material basis in homozygous mutation in the SLC26A2 gene on chromosome 5q32.
Identifier: DOID:0070300
Synonyms: autosomal recessive multiple epiphyseal dysplasia; EDM4; MED4; MULTIPLE EPIPHYSEAL DYSPLASIA TYPE 4; multiple epiphyseal dysplasia with bilateral patellae; multiple epiphyseal dysplasia with bilayered patellae
Parent terms: is a autosomal recessive disease; is a multiple epiphyseal dysplasia
